Organism: Homo sapiens
Source: miEAA, miRPathDB GO Molecular function mature

microRNAs (7):
hsa-miR-329-3p hsa-miR-205-5p hsa-miR-8485 hsa-miR-4789-3p hsa-miR-603 hsa-miR-3941 hsa-miR-362-3p

microRNA set: UDP-galactose:glucosylceramide beta-14-galactosyltransferase activity
